Organism: Mus musculus
Source: MSigDB 2026.2.Mm, GO biological process

Members (37):
Actr3, Agrn, Arap1, Arpc2, Ccl21a, Ccl21b, Ccr7, Cdc42, Dnm3, Dock11, Dpysl3, Espn, Fmr1, Fnbp1l, Fscn1, Gpm6a, Mien1, Myo3a, Myo3b, Neurl1a, Nlgn1, Nrp1, Nsf, Palm, Pik3r1,
Plppr5, Prkcq, Rac1, Rala, Rhoq, Ripor2, Srf, Tenm2, Tgfb3, Tgfbr1, Wasl, Zmynd8

Gene set: GOBP_POSITIVE_REGULATION_OF_FILOPODIUM_ASSEMBLY
positive regulation of filopodium assembly
Exact source: GO:0051491
